RTG2 (Rtg2p)
Saccharomyces cerevisiae, TFLink, small- and large-scale evidence

Targets (5):
CIT1, IDH1, CIT2, ACO1, IDH2
